Organism: Caenorhabditis elegans
Source: WormEnrichr library Anatomic Associations WormBase 2018
Set type: genes associated with an anatomical structure

Genes (98):
gpa-15, sri-14, glp-1, gpa-1, mef-2, hlh-2, kin-29, ntr-1, arrd-17, grk-2, hda-4, npr-1, maph-9, pnc-1, octr-1, che-7, nphp-4, grld-1, osm-9, srd-16, nhr-79, ins-1, odr-8, Y55D5A.1, flp-21,
lite-1, sra-6, gpc-1, trpa-1, pkc-1, nlp-3, nlp-15, dyf-11, cam-1, peli-1, tax-6, eat-4, arrd-4, odr-4, K07C11.10, R102.2, unc-103, osm-3, tub-1, ceh-13, unc-8, rgs-3, kvs-1, gpa-14, dyf-2,
srz-1, mps-1, ser-3, ugt-56, cank-26, C33A12.4, tyra-2, gpa-11, nphp-1, srv-11, sru-38, nsy-7, arr-1, die-1, npr-2, ser-5, srh-18, hda-3, odr-3, egl-43, tbb-4, dpy-14, jbts-14, kqt-3, egl-4,
srh-10, unc-42, srx-47, daf-2, dyf-3, daf-25, gpa-13, qui-1, inx-19, selt-1.1, mks-5, ift-81, tmc-1, mapk-15, ttx-7, lin-11, ocr-2, ser-1, osm-10, ntr-2, gpa-6, mir-124, dcar-1

Set: ASH(WBbt:0005665)
